Organism: Homo sapiens
Source: miEAA, GO Annotations indirect mature

microRNAs (50):
- hsa-miR-5691
- hsa-miR-4430
- hsa-miR-6892-3p
- hsa-miR-6837-3p
- hsa-miR-4469
- hsa-miR-6821-3p
- hsa-miR-4685-3p
- hsa-miR-629-3p
- hsa-miR-6501-5p
- hsa-miR-1237-3p
- hsa-miR-6754-3p
- hsa-miR-744-3p
- hsa-miR-6857-3p
- hsa-miR-3124-3p
- hsa-miR-4423-5p
- hsa-miR-6499-3p
- hsa-miR-877-3p
- hsa-miR-4439
- hsa-miR-3652
- hsa-miR-5698
- hsa-miR-7973
- hsa-miR-504-3p
- hsa-miR-6866-3p
- hsa-miR-6868-3p
- hsa-miR-412-3p
- hsa-miR-2276-5p
- hsa-miR-6515-3p
- hsa-miR-6867-3p
- hsa-miR-3135b
- hsa-miR-4287
- hsa-miR-4713-5p
- hsa-miR-122-5p
- hsa-miR-1248
- hsa-miR-7113-3p
- hsa-miR-188-5p
- hsa-miR-642a-5p
- hsa-miR-4513
- hsa-miR-6808-3p
- hsa-miR-4302
- hsa-miR-367-5p
- hsa-miR-3194-3p
- hsa-miR-3667-3p
- hsa-miR-143-5p
- hsa-miR-3136-5p
- hsa-miR-1267
- hsa-miR-5088-3p
- hsa-miR-6805-3p
- hsa-miR-6790-3p
- hsa-miR-6734-3p
- hsa-miR-6855-3p

microRNA set: regulation of T cell tolerance induction (GO:0002664)
